# facial cleft

Organism: Homo sapiens
Source: Harmonizome dataset HPO Gene-Disease Associations
Set type: phenotype
Association: gene-phenotype associations by mapping disease genes to disease phenotypes
Measurement: association by data aggregation

A congenital malformation with a cleft (gap or opening) in the face. (Human Phenotype Ontology, HP_0002006)

Genes (17):
SPECC1L, FREM2, DYNC2H1, DYNC2I2, EVC2, WDR35, FRAS1, DYNC2I1, GRIP1, RIPK4, EIF4A3, POLR1D, ALX1, TCOF1, IFT80, POLR1C, EVC

Link: http://compbio.charite.de/hpoweb/showterm?id=HP:0002006
